Organism: Schizosaccharomyces pombe
Source: PomBase single-locus phenotype annotations

Genes whose perturbation gives this phenotype (2):
- bgs4 (cell wall and secondary septum 1,6 branched 1,3-beta-glucan synthase catalytic subunit Bgs4): bgs4+ (wild_type, Knockdown, microscopy) PMID:24165938; cwg1-2 (unknown, Not assayed or wild type, microscopy) PMID:24165938; cwg1-1 (unknown, Not assayed or wild type, microscopy) PMID:24165938
- cdc25 (protein tyrosine phosphatase Cdc25): cdc25-22 (amino_acid_mutation, Not assayed or wild type, microscopy) PMID:29813053

Phenotype: decreased rate of primary cell septum biogenesis
A cellular process phenotype observed in the vegetative growth phase of the life cycle in which the rate, or speed, of primary cell septum biogenesis is decreased.
Identifier: FYPO:0003201
Synonyms: decreased rate of primary cell septum biogenesis during vegetative growth; decreased rate of primary septum biogenesis; reduced rate of primary cell septum biogenesis
Parent terms: is a abnormal primary cell septum biogenesis
